# Centriole

Organism: Homo sapiens
Source: Harmonizome dataset COMPARTMENTS Text-mining Protein Localization Evidence Scores 2025
Set type: cellular component
Association: protein-cellular component associations from automated text-mining of biomedical literature
Measurement: association by text-mining

A cellular organelle, found close to the nucleus in many eukaryotic cells, consisting of a small cylinder with microtubular walls, 300-500 nm long and 150-250 nm in diameter. It contains nine short, parallel, peripheral microtubular fibrils, each fibril consisting of one complete microtubule fused to two incomplete microtubules. Cells usually have two centrioles, lying at right angles to each other. At division, each pair of centrioles generates another pair and the twin pairs form the pole of the mitotic spindle. (Gene Ontology, GO_0005814)

Genes (1000):
SASS6, PLK4, PCNT, CCP110, CPAP, CEP164, CEP135, CNTLN, NIN, CEP152, STIL, CETN2, CEP192, ARL13B, CEP63, IFT88, OFD1, CNTROB, CDK5RAP2, CETN1, CEP120, CEP97, PLK1, CEP290, CEP83,
POC5, CROCC, CEP170, NEK2, ODF2, TTBK2, CEP89, SCLT1, POC1B, C2CD3, CEP295, CEP250, IFT20, TUBE1, KIAA0586, CNTRL, KIF24, POC1A, CEP131, DEUP1, KIF3A, NEDD1, MCIDAS, TUBD1, CETN3,
GATD3, RAB8A, ESPL1, WDR62, RPGRIP1L, BBS4, LRRC45, CEP350, CEP57, CDK1, TMEM67, AURKA, RAB3IP, NPHP4, CEP76, FOXJ1, CCNO, SPICE1, CBY1, CEP128, NPHP1, CC2D2A, PCM1, AKAP9, SHH,
SMOX, INVS, ASPM, RTTN, AHI1, KIF11, GMNC, MKS1, HYLS1, CDK2, KIF2A, IFT52, NUMA1, AURKB, FAM161A, CEP104, IQCB1, CEP85, IFT140, NEK9, NEURL4, SSTR3, BBS1, B9D1, B9D2,
IFT27, NINL, IFT172, TCTN1, CEP78, CEP19, TP53, GLI1, SFI1, RPGR, TMEM216, KIAA0753, CCNA1, ALMS1, RAB11A, NEK8, PTCH1, CCNA2, SUN5, FBXW5, CEP162, IFT57, TUBGCP6, CDC20B, EHD1,
CEP43, TUBGCP3, WDR90, PKD1, GLI3, CEP20, SDCCAG8, NDE1, IFT74, TTC21B, PIBF1, BBS2, KIFC1, IFT81, CKAP5, CEP44, MAPRE3, NPHP3, TUBG1, BBS5, CCDC14, TUBGCP4, PPP1R35, BBS7, KIF7,
BLOC1S2, CEP72, LRRCC1, IFT80, DCTN1, HDAC6, TULP3, CENPE, KIF2C, HAUS6, ARL3, IFT54, NEK1, PKHD1, CCNL2, KIF3B, GLI2, BUB1B, CCDC78, MCPH1, DYNC2H1, SSX2IP, PMFBP1, CCNB1, TCTN2,
PLK2, H2BC21, DZIP1, IFT25, WDR19, PTTG2, PTTG1, NEDD9, IFT43, TUB, TEDC2, RILPL1, RPGRIP1, MPHOSPH9, KIF17, DYNC2I2, CDC20, SGO1, ANKRD26, TRIM37, ODF1, CTNNB1, DZIP1L, CIMAP3, MYC,
BBS9, CEP41, CCDC61, USP28, E2F4, CCDC120, TCTN3, TMEM231, SUFU, CENPF, CCDC68, SERPINE2, CEP112, KATNB1, CHEK1, CSPP1, TPX2, GPR161, SPAG6, WRAP73, NDC80, NDEL1, KIZ, IFT46, BBS10,
CEP55, WDR35, KCTD17, SPAG4, GAPDH, DYNLT1, TACC3, RFX2, TTLL1, FBF1, TSGA10, INPP5E, CIBAR1, H3-3B, IFT70B, INTU, MZT1, USP33, H3-4, H3-7, H3C13, H3-5, H3C7, BBS12, CCNF,
CENPA, TMEM237, TEDC1, RABIF, PDE6D, PIDD1, TBCCD1, TEKT2, DNAH5, SPAG5, IFT22, LCA5, TUBGCP2, DVL1, KIF2B, PHC3, SAXO1, SPATA7, CFAP53, AURKC, TUBGCP5, DYNC2LI1, BBIP1, MCHR1, SPATC1,
MORN1, ATAT1, IFT122, BRCA1, MYH14, DYNC2I1, GOLGA2, TTLL3, DNAH1, CCDC39, VANGL2, SEPTIN2, SPATC1L, ANKS6, HTR6, CCDC92, ARL13A, RHOA, TRIP11, CFAP43, BUB1, TEKT1, CALM3, SPAST, CPLANE1,
DVL2, ATM, TTLL10, SPATA6, SLCO6A1, HYDIN, INCENP, CLIP1, DCTN2, LGALS4, PCARE, ZMYND10, CC2D1A, RCC1, BTRC, RILPL2, UNC119, TMEM107, PLK3, E2F5, CALML3, DYNC1H1, ERC2, SKP1, CALML5,
CAMSAP2, SPEF2, CALML6, CALML4, TTLL4, RFX1, TTL, DNAI1, NEK6, RSPH9, MARK4, DYNLL1, NPM1, CAMSAP3, WDPCP, RABL2B, CFAP52, MYO5A, PLK5, CDC25C, CDC42, CUL1, IFT38, IFT56, EVI5,
RABL2A, RFX3, AKT1, PDE4DIP, PRICKLE3, CDC6, PDGFRA, MDM2, TBC1D32, AGBL5, DNAAF11, CIBAR2, ZNF335, SEPTIN12, HAUS8, CRADD, KIFAP3, TP53BP1, RSPH4A, MAP7, EVC2, TTC8, BICD2, WEE1, TSKS,
CCDC40, CEP126, TEKT3, HOOK1, SUN3, TOGARAM1, CLASP1, PARD6A, AKNA, PRICKLE2, CDK5, MTOR, EVC, CEP57L1, MAPRE1, GSK3B, KNL1, CDT1, DNAH11, ARMC9, PARD3, PRICKLE4, DNAI2, EFHC1, KATNAL2,
KIF14, CCSAP, TRAPPC14, CCDC66, MAP4, ARL2, BUB3, IHH, ENKD1, CCDC42, PAX6, DNAAF4, HOOK2, DLGAP5, FZR1, CDK4, KIF23, ANLN, EGF, ECT2, CEP85L, CDC25B, PCNA, TTLL8, CDCA8,
CPLANE2, TTLL6, PKD1L1, BRCA2, CDK6, KIF4A, ORC6, DNAAF1, SGO2, HAUS5, NUF2, TTLL7, H2BC1, KIF19, H2BC9, H2BC17, H2BC26, H2BK1, BIRC5, CENATAC, H2BW1, H2BW2, H2BC12L, ORC4, CELSR2,
H2BC13, H2BC3, H2BC11, H2BC18, H2BC14, RAD21, RAB10, H2BC12, DYNLT2B, H2BC4, CFAP20, H2BC15, SUN1, H2BC5, KATNIP, PRKACG, CFAP44, TUBB2A, PRKACB, RSPH3, LZTFL1, STMN1, DNAH8, PLCZ1, VANGL1,
TJP1, EHD3, CCND1, TMEM17, PACRG, ADCY10, PPM1H, ANKRD6, CRTAC1, TGFB1, LUZP1, RAB23, NME7, AKAP4, CDPF1, CCDC88C, CAMKMT, KIF18A, DRC4, TERT, PMCH, SKA1, ADCY6, DNALI1, NUMBL,
NUDCD2, FBXO5, STARD9, CFAP298, GOLGB1, FBXW7, PHGDH, NUP188, INS, AGFG1, CDK20, CCDC146, TCHP, TTC21A, E2F1, NUP62, DNAH9, SYNGAP1, GOLPH3, NUMB, SPOUT1, RANBP1, OCRL, DNAAF5, GORAB,
SPEF1, CDC14A, LINC02610, USP9X, PIK3CA, SAXO2, TUBG2, EGFR, CASP2, ODAD2, KNSTRN, SAV1, PKD2L1, CAMSAP1, TUBA1A, SOX2, PIK3CG, TBCD, RSPH1, MYB, CFAP69, FIGN, DCX, PIK3CB, PPP1CC,
ELMOD2, GAS2L1, KATNBL1, DYNC1LI1, CEP70, KATNAL1, CLASRP, CLSTN1, PRPH2, DNAAF3, GMNN, FLNA, RAB34, CYS1, CDH17, SYNE1, TSSK2, RACGAP1, TTLL11, CCNB2, SRC, STK11, SCRIB, LGALS3BP, DISC1,
SCYL1, DNAH6, FAT4, ODAD3, USP44, SEPTIN7, KIF20A, TEKT5, AKAP3, RCVRN, RAB6A, CELSR1, TTBK1, DAW1, HAUS1, DCDC2, CFAP58, CCDC15, NEK5, CEP170B, ARF4, CLASP2, SMC3, TMC6, SEPTIN4,
KIFC3, AXIN1, EXOC5, WNT5A, DRC2, NUP98, NEK10, MICALL1, AGBL4, CASP3, CIMAP1A, TTK, TOPORS, EXOC6, RAB29, CDKN2A, FANCB, TULP1, TTLL9, SYNE2, MTO1, TPGS1, RIMBP3, H2AX, HASPIN,
PALS1, DONSON, NEK7, NUP133, RRP7A, TUBB4B, CELSR3, KLF14, RANBP2, CCDC13, CDKN1B, NUDC, CFAP70, GOLGA1, PRPF31, DYNLRB2, DYRK2, TUBB3, TUBA4A, TEKT4, DNAJB13, NEK4, LMNB1, DNAH2, MACF1,
CDC25A, VHL, EPS15, TSSK4, WNT3A, VPS72, HSP90AA1, TUBB2B, DNAAF19, CCDC77, DPY19L2, CILK1, BRDT, HSP90AB1, FN1, CNKSR2, SNAP29, SPAG16, CUL3, DRC7, IQCE, VCL, DDX59, RAB8B, CTTN,
SLC25A15, PXDN, OLA1, CDC27, AKAP1, PPP3R1, SPAG9, EOMES, PRKDC, FGF8, ZNF423, CFAP54, FOXM1, HCLS1, FSIP2, UBR5, SSNA1, RAB5A, DNAAF2, TEX9, LATS2, RABEP1, EZR, DYNLL2, RANGAP1,
DNAH17, ZNF207, CFAP65, BORA, ZW10, PRPF8, POU5F1, ERBB2, CPXM2, CRX, TBL1X, FMN2, RAB28, SYCP3, MAP9, FBXO41, TSC2, DYNLRB1, HSPA4, CFL2, MAPK3, PPP1R42, KIF9, TSSK6, NUP37,
CCDC102B, CAND1, DCAF1, PRKD1, TTC29, PARD6G, CCDC57, NCAPD2, DZANK1, EML1, KCTD10, SUN2, PTEN, MARK2, NES, RB1, GLB1, KIF1C, AGTPBP1, DDB1, KIF13B, CFTR, TRIP13, SEPTIN1, UBE2C,
CCDC88A, ODAD1, OAZ3, NCKAP5L, ACTR1B, TBC1D31, REC8, NCAPD3, FUZ, ESR1, CFAP221, DHDDS, BICD1, DRC1, ODAD4, LRRK2, STX3, MATCAP1, PAFAH1B1, NUP85, CEP95, CCDC81, RAB35, ELMOD1, GNAT2,
KATNA1, RPS14, IKBKG, LRRC56, RAPGEF3, HAUS2, FGFR1, MASTL, NEK11, ANKLE2, CDH2, DVL3, PHC1, SPAG1, MCM5, XPO1, TRPV4, PDGFRB, ROM1, AXIN2, VDAC3, KIF5B, NDC1, GRK1, TSSK1B,
TPPP, TTLL2, NME8, NANOG, KIF6, TUBB8, TP73, NUP93, UXT, KIF15, NUSAP1, AHCTF1, HMMR, CCDC38, ORC3, GPSM2, AK7, DYNC1LI2, JHY, RAD51, MAD2L1, FGF4, RCC1L, IGF1, TUBB6,
TUBB, PATJ, RAPGEF4, MNS1, NDUFAB1, TENT5C, TMEM138, DAZ1, ODF2L, PRC1, GCC2, EXOC4, SPC24, DAAM1, E2F7, CINP, FZD6, USP54, CDC5L, WAPL, H2AC19, KIF3C, MAP2K1, RCAN2, DYNC1I2,
DCHS1, H2AC20, CLSPN, TUBB4A, CFAP251, FGF10, SAXO6, NUBP2, TNPO1, SIRT2, CCDC192, TMEM218, KIF18B, RBX1, NKX2-2, ADAMTSL4-AS2, XRCC4, MYCN, SOX9, E2F2, TUBA1B, ZFYVE19, ADCY5, PIP5K1C, CCDC116,
INSC, MAP1B, JUN, USH2A, USH1G, TUBA1C, SST, DNAH3, ANKS3, RDX, STAT3, UBE2S, GLIS2, ARL2BP, DNAH10, GABARAP, CENPS-CORT, SMC4, DYRK1A, RP1L1, PLEK2, CUL2, CDKN3, FJX1, PARP1,
H1-0, EMD, FGF9, FSD1, MYO5B, ZUP1, LRGUK, ATRIP, FGF17, RAB11FIP3, ZWILCH, RBBP8, PLEK, FBXO43, CFAP206, MAPKBP1, STK38, GRK2, LATS1, HOOK3, HNF1B, CBY2, SLAIN2, E2F3, SEPTIN6,
INPP5B, CENPT, KIF21B, RAD50, CCNE1, MEIG1, MYH10, CDK11B, EFCAB7, PFN1, SIX3, BCL2, ACTR1A, BARD1, ELMOD3, FOXN4, CFAP47, FGF5, SFR1, CFAP45, IQGAP1, DSN1, MYO7A, NPY2R, FGF18,
FGF3, FYN, PPP2CA, ABL1, ASAP1, CCDC138, QRICH2, FGF20, PROM1, ZP3, TXNDC15, CTRL, PLA2G3, CENPU, DHFR, PSMD5, FOXA2, GOLGA4, MIB1, KLHL10, TOP2A, INTS10, DNAH7, ROCK2, CD8A,
MINK1, CDKL1, EEA1, CCNQ, ADCY8, FGF6, ZYG11A, ACTR3, SYCP1, PFN3, CENPB, JTB, ZPR1, PRPF6, VPS25, CDKL5, FGF22, FGF16, MAD1L1, PTPRU, ATXN10, TGOLN2, DYNLT3, USP8, PFN4

Link: http://amigo.geneontology.org/amigo/term/GO:0005814
